Organism: Saccharomyces cerevisiae
Source: YeastEnrichr library InterPro Domains 2019
Set type: genes whose proteins contain a domain or belong to a family

Genes (116):
- CKA2 (casein kinase 2 catalytic subunit CKA2)
- PHO85 (cyclin-dependent serine/threonine-protein kinase PHO85)
- PKH1 (serine/threonine protein kinase PKH1)
- STE11 (mitogen-activated protein kinase kinase kinase STE11)
- BUB1 (protein kinase BUB1)
- SMK1 (mitogen-activated protein kinase SMK1)
- ENV7 (putative serine/threonine protein kinase ENV7)
- ATG1 (serine/threonine protein kinase ATG1)
- YPK3 (putative protein kinase YPK3)
- RAD53 (serine/threonine/tyrosine protein kinase RAD53)
- CMK2 (calmodulin-dependent protein kinase CMK2)
- HRK1 (putative serine/threonine protein kinase HRK1)
- ELM1 (serine/threonine protein kinase ELM1)
- SKS1 (putative serine/threonine protein kinase SKS1)
- CDC28 (cyclin-dependent serine/threonine-protein kinase CDC28)
- TDA1 (protein kinase TDA1)
- MKK2 (putative mitogen-activated protein kinase kinase MKK2)
- BCK1 (mitogen-activated protein kinase kinase kinase BCK1)
- AKL1 (serine/threonine protein kinase AKL1)
- SKM1 (putative serine/threonine protein kinase SKM1)
- ARK1 (serine/threonine protein kinase ARK1)
- HSL1 (protein kinase HSL1)
- SWE1 (tyrosine protein kinase SWE1)
- MPS1 (serine/threonine/tyrosine protein kinase MPS1)
- GCN2 (serine/threonine-protein kinase GCN2)
- SGV1 (cyclin-dependent serine/threonine protein kinase SGV1)
- FRK1 (protein kinase FRK1)
- YCK1 (serine/threonine protein kinase YCK1)
- SNF1 (AMP-activated serine/threonine-protein kinase catalytic subunit SNF1)
- CDC5 (polo kinase CDC5)
- SCH9 (serine/threonine protein kinase SCH9)
- KIN4 (putative serine/threonine protein kinase KIN4)
- IRE1 (bifunctional endoribonuclease/protein kinase IRE1)
- MEK1 (serine/threonine protein kinase MEK1)
- SCY1 (Scy1p)
- YCK2 (serine/threonine protein kinase YCK2)
- PRR2 (serine/threonine protein kinase PRR2)
- YGK3 (serine/threonine protein kinase YGK3)
- YAK1 (serine/threonine protein kinase YAK1)
- CDC15 (serine/threonine protein kinase CDC15)
- TPK1 (cAMP-dependent protein kinase catalytic subunit TPK1)
- GIN4 (protein kinase GIN4)
- NNK1 (protein kinase NNK1)
- PSK1 (serine/threonine protein kinase PSK1)
- VHS1 (putative serine/threonine protein kinase VHS1)
- SAT4 (serine/threonine protein kinase SAT4)
- CKA1 (casein kinase 2 catalytic subunit CKA1)
- TPK2 (cAMP-dependent protein kinase catalytic subunit TPK2)
- RIO1 (protein kinase RIO1)
- SPS1 (putative serine/threonine protein kinase SPS1)
- BUD32 (serine/threonine protein kinase BUD32)
- CBK1 (serine/threonine protein kinase CBK1)
- SSK2 (mitogen-activated protein kinase kinase kinase SSK2)
- KNS1 (serine/threonine protein kinase KNS1)
- RCK1 (putative serine/threonine protein kinase RCK1)
- IPL1 (aurora kinase)
- SSK22 (mitogen-activated protein kinase kinase kinase SSK22)
- TPK3 (cAMP-dependent protein kinase catalytic subunit TPK3)
- KIN82 (putative serine/threonine protein kinase KIN82)
- PRR1 (serine/threonine protein kinase PRR1)
- MCK1 (serine/threonine/tyrosine protein kinase MCK1)
- KIN3 (serine/threonine protein kinase KIN3)
- KCC4 (serine/threonine protein kinase)
- STE20 (mitogen-activated protein kinase kinase kinase kinase STE20)
- NPR1 (serine/threonine protein kinase NPR1)
- SAK1 (serine/threonine protein kinase SAK1)
- KIN2 (serine/threonine protein kinase KIN2)
- RIM11 (serine/threonine protein kinase RIM11)
- DUN1 (serine/threonine protein kinase DUN1)
- RCK2 (serine/threonine protein kinase RCK2)
- ISR1 (putative protein kinase ISR1)
- CDC7 (serine/threonine protein kinase CDC7)
- SKY1 (serine/threonine protein kinase SKY1)
- YPK1 (serine/threonine protein kinase YPK1)
- PRK1 (serine/threonine protein kinase PRK1)
- DBF20 (serine/threonine-protein kinase DBF20)
- KSP1 (putative serine/threonine protein kinase KSP1)
- MRK1 (putative serine/threonine protein kinase MRK1)
- SSN3 (cyclin-dependent serine/threonine protein kinase SSN3)
- VPS15 (ubiquitin-binding serine/threonine protein kinase VPS15)
- SLT2 (mitogen-activated serine/threonine-protein kinase SLT2)
- PKC1 (protein kinase C)
- FPK1 (serine/threonine protein kinase FPK1)
- PKH2 (serine/threonine protein kinase PKH2)
- STE7 (mitogen-activated protein kinase kinase STE7)
- IME2 (protein kinase IME2)
- PKH3 (protein kinase PKH3)
- PTK2 (protein kinase PTK2)
- YPK2 (putative protein kinase YPK2)
- YCK3 (casein kinase YCK3)
- HAL5 (protein kinase HAL5)
- CHK1 (serine/threonine protein kinase CHK1)
- HRR25 (serine/threonine protein kinase HRR25)
- KIN1 (serine/threonine protein kinase KIN1)
- IKS1 (protein kinase IKS1)
- KKQ8 (putative serine/threonine protein kinase KKQ8)
- FMP48 (protein kinase FMP48)
- CAK1 (cyclin-dependent protein kinase-activating kinase CAK1)
- RTK1 (putative serine/threonine protein kinase RTK1)
- RIM15 (protein kinase RIM15)
- PAN3 (PAN-complex poly(A)-binding subunit PAN3)
- KDX1 (putative protein kinase KDX1)
- KSS1 (mitogen-activated serine/threonine-protein kinase KSS1)
- CLA4 (serine/threonine protein kinase CLA4)
- MKK1 (mitogen-activated protein kinase kinase MKK1)
- PBS2 (mitogen-activated protein kinase kinase PBS2)
- PTK1 (putative serine/threonine protein kinase PTK1)
- HOG1 (mitogen-activated protein kinase HOG1)
- TOS3 (serine/threonine protein kinase TOS3)
- DBF2 (serine/threonine-protein kinase DBF2)
- CMK1 (calmodulin-dependent protein kinase CMK1)
- CTK1 (cyclin-dependent serine/threonine protein kinase CTK1)
- PSK2 (serine/threonine protein kinase PSK2)
- FUS3 (mitogen-activated serine/threonine-protein kinase FUS3)
- KIC1 (putative serine/threonine protein kinase KIC1)
- KIN28 (TFIIH complex serine/threonine-protein kinase subunit KIN28)

Set: Protein kinase domain
